Organism: Arabidopsis thaliana
Source: miEAA, GO Annotations indirect mature

microRNAs (15):
- ath-miR156a-5p
- ath-miR160a-5p
- ath-miR160b
- ath-miR160c-5p
- ath-miR164a
- ath-miR164b-5p
- ath-miR167a-5p
- ath-miR167b
- ath-miR172b-3p
- ath-miR396a-5p
- ath-miR396b-5p
- ath-miR398a-3p
- ath-miR398b-3p
- ath-miR398c-3p
- ath-miR775

microRNA set: protein binding (GO:0005515)
